Organism: Rattus norvegicus
Source: Rat Genome Database disease ontology annotations
Evidence codes: ISO sequence orthology

Genes annotated directly (3):
- Flnc (filamin C): ISO from OMIM; ISO from ClinVar PMID:16199547
- Adcy5 (adenylate cyclase 5): ISO from ClinVar PMID:25741868
- Frmd1 (FERM domain containing 1): ISO from ClinVar PMID:25741868

Disease: distal myopathy 4
A distal myopathy that has material basis in heterozygous mutation in FLNC on 7q32.
Identifier: DOID:0111190
Synonyms: distal ABD-filaminopathy; distal muscular dystrophy 4; distal myopathy with posterior leg and anterior hand involvement; MPD4; WILLIAMS DISTAL MYOPATHY
Parent terms: is a distal myopathy
